Organism: Homo sapiens
Source: miEAA, NPInter precursor

microRNAs (3):
- hsa-mir-30c-1
- hsa-mir-222
- hsa-mir-99b

microRNA set: PFN1
